Organism: Homo sapiens
Source: miEAA, miRPathDB GO Biological process mature

microRNAs (2):
hsa-miR-1-3p, hsa-miR-196b-5p

microRNA set: negative regulation of calcium ion transmembrane transporter activity
